Organism: Homo sapiens
Source: Probes & Drugs

Targets (6):
- ADAM17 (ADAM metallopeptidase domain 17): biochemical pActivity 6.89
- ADAMTS1 (ADAM metallopeptidase with thrombospondin type 1 motif 1): cellular pActivity 7.16
- ADAMTS4 (ADAM metallopeptidase with thrombospondin type 1 motif 4): biochemical pActivity 7.22
- ADAMTS5 (ADAM metallopeptidase with thrombospondin type 1 motif 5): biochemical pActivity 6.96
- ADAMTS7 (ADAM metallopeptidase with thrombospondin type 1 motif 7): biochemical pActivity 7.3
- MMP1 (matrix metallopeptidase 1): biochemical pActivity 7.05

Compound: ADAMTS7-IN-1
